# ventral oblique muscle cell

Organism: Drosophila melanogaster
Source: Alliance of Genome Resources curated wild-type expression

Any muscle cell (FBbt:00005074) that is part of some ventral oblique muscle (FBbt:00058302).

Genes expressed here (4):
- caps (capricious): (embryonic stage 14, in situ reporter) PMID:28305845; (embryonic stage 13, in situ reporter) PMID:28305845; 5 more
- gsb-n (gooseberry-neuro): (embryonic stage 17, immunohistochemistry) PMID:8375335; (embryonic stage 14, immunohistochemistry) PMID:8375335; 2 more
- nau (nautilus): (embryonic stage 17, in situ reporter) PMID:1902570; (embryonic stage 15, in situ reporter) PMID:1902570; 6 more
- sim (single-minded): (embryonic stage, immunohistochemistry) PMID:7873405

Further genes annotated to more specific terms (9):
Ptx1 shakB rost mtSSB fray Poxm Tl Ip6k side-IV

Identifier: FBbt:00000469
Parent terms: is a oblique muscle cell; is a larval internal muscle cell; part of ventral oblique muscle
Child terms with annotated genes: mesothoracic ventral oblique muscle cell (1); metathoracic ventral oblique muscle cell (1); A1-7 ventral oblique muscle cell (11); abdominal 8 ventral oblique muscle cell (1); muscle cell of ventral oblique muscle 2 (3); muscle cell of ventral oblique muscle 1 (4); muscle cell of ventral oblique muscle 3 (4)
